Organism: Homo sapiens
Source: DisGeNET, all sources
Class: Congenital Abnormality

Score 0.1 to 0.3 (18):
- ATRX (ATRX chromatin remodeler)
- CREBBP (CREB binding lysine acetyltransferase)
- EFNB1 (ephrin B1)
- EP300 (EP300 lysine acetyltransferase)
- FGD1 (FYVE, RhoGEF and PH domain containing 1)
- LHX1 (LIM homeobox 1)
- ORC1 (origin recognition complex subunit 1)
- TBX3 (T-box transcription factor 3)
- HNF1B (HNF1 homeobox B)
- TRIP12 (thyroid hormone receptor interactor 12)
- TBX4 (T-box transcription factor 4)
- SPECC1L (sperm antigen with calponin homology and coiled-coil domains 1 like)
- GMNN (geminin DNA replication inhibitor)
- PTRH2 (peptidyl-tRNA hydrolase 2)
- TMCO1 (transmembrane and coiled-coil domains 1)
- SAMD9 (sterile alpha motif domain containing 9)
- TWIST2 (twist family bHLH transcription factor 2)
- NEXMIF (neurite extension and migration factor)

Score below 0.1, mostly text-mined (1):
- HTC2 (hypertrichosis 2 (generalized, congenital))

Disease: Shawl scrotum
UMLS: C1858539
